# INSR (insulin receptor) (part 2 of 2)

Organism: Homo sapiens
Source: TFLink, small- and large-scale evidence

Targets, continued:
TSTD3P, SESN1, SEC61A2, SCFD1, AZIN1, CXXC1, FAM168B, ZFYVE1, ATG4B, PPIL4, RDH11, RND1, TSTD2, ALG11, TMEM223, DHCR24, CAPS2, ARIH1, BET1, PRPF38B, RSPH3, EARS2, RAB32, WDR87, NUP62,
ALKBH4, GPX1, NEURL2, HYCC2, FADS2, ATP5F1D, PRKDC, PUS3, SP5, PRR4, POLDIP2, PARN, SERP1, SLX9, FBXO24, PIK3R1, MAP1S, HNRNPL, ANGPTL4, FHL3, HRK, TSSK6, ZMAT5, UBIAD1, TDP2,
HSPE1, SAMD13, SRRD, ERAL1, STK40, PTCD3, DGCR8, TM7SF2, ABCF3, MRPS34, EPS8, AMMECR1L, MYNN, LEMD2, CFAP99, NMT1, RNF141, SDHAF4, SUMO2, RUSF1, NUCB2, TMEM203, TRPS1, ZNF556, NELFB,
BANF1, CALCOCO1, ATF4, PTPRA, LRWD1, TRAPPC2L, PSME4, COPZ1, OTUD3, TFPI, GATB, METTL25, MZF1, PRAG1, SPPL3, UBA5, ARHGEF1, GSPT1, KCTD10, ACP6, HADHA, PIK3CA, ADK, PYROXD1, CD276,
ESCO2, VIRMA, PFDN6, TEX2, METTL22, RPL36, DESI2, THAP1, MRPL51, AFMID, DHRS2, MRS2, SIL1, TRAPPC8, HSPA4, CACHD1, TRIM23, VAMP8, SERPINB9, NAE1, MESD, GOSR2, EEFSEC, MYOF, CISD2,
EHMT2, CCDC47, ERCC6L2, LRCH4, DALRD3, CNOT1, ENTPD2, LDAH, LZTR1, STOX1, MMADHC, FDPS, RTN4RL1, VPS33B, NFE2L2, C11orf98, TAF8, GEN1, HSPA1A, ELOVL1, ZFP1, TEPSIN, ARHGAP1, ACSF3, ZNF316,
C6orf120, ELMOD3, VMA21, TUBB4B, AAK1, ACAP2, ZNF217, MAK16, ADCK1, PMM1, ANKS3, RASGRF2, SNX16, ECSIT, TRIM2, CHN1, NAPEPLD, TBL3, NFKB2, RIDA, MDGA1, MAST4, SEC31A, KAT14, EDEM3,
DPYSL3, CTNNB1, MED11, TOB1, NOC4L, SERINC5, TMEM127, POP1, ANGEL2, KARS1, PSAP, BLOC1S6, FYRD1, TUBGCP2, ST3GAL3, CLPB, SURF4, RNF6, ARL8B, NOTCH1, NCKAP1, XPO5, RAB42, TOR2A, GFUS,
FANCA, EYA1, GALNS, MRPS18A, RBM39, ZNF460, ASAH2B, NSFL1C, MYO1B, IGF2, SREK1, SRFBP1, AMN1, TSGA10, MRPL50, NME2, RBM15, KIAA0319L, COX18, WDR83OS, NPHP3, UBQLN4, TERF2, ERP44, TMED7,
COMMD1, MYORG, HNRNPAB, ENOX2, ARHGAP44, ZNF224, PLOD1, PIDD1, EFTUD2, PPP1R8, CDC25A, MRPL58, RALY, GADD45GIP1, GPKOW, PSMA2, DAGLB, MRPL9, CRIM1, MXI1, ADAM17, FRA10AC1, ARHGEF19, EOGT, BTBD1,
YIPF2, HSBP1, FAM184A, SAT1, SETD9, C8orf44, HSD17B6, ATP13A1, ZSCAN22, MYD88, PPP2R5B, PPP1R21, MRPL17, SNW1, MASP2, TUBGCP5, COX14, PRKCD, SNRNP25, NUDCD3, ACY1, MKNK2, ATG14, SLC25A45, PRELID2,
GRK4, FAM187A, PRMT5, USP40, PSMD4, POLR3D, REXO2, TSNARE1, MRPL36, NOL7, TEX261, SRSF2, CSNK2A1, MRPS26, FRAS1, WAPL, DPF1, G6PC3, SLC1A5, ITGA2, ELAC1, CENPA, CYB561D2, RNF25, PNPLA6,
DDX59, LIG1, SNX21, PLAGL2, NUDT4, TRIM27, TMOD2, CD72, IMPDH2, RNF146, ELMOD2, RBBP9, DNAJC30, IFTAP, XTBD1, CYCS, SP6, RRBP1, USP35, SMCR8, SOWAHC, GFOD1, NUCB1, CENPV, ARHGAP27,
H2BC17, ZNF71, SPRYD3, DNAJB1, CALR3, SMIM15, AFG1L, DCAKD, C19orf44, LLGL1, SPHK2, SRSF5, ADD3, KPNA1, OXNAD1, CERS6, IGHMBP2, STOML2, FASTKD1, LRBA, TNRC6A, SLC7A6OS, RIPPLY2, POLR2A, METTL15,
PROCA1, ZNF781, CRLS1, ATP6V1G2, ITGA6, GGNBP2, TBC1D20, VSIR, ZNF778, NOD1, ZNF554, SLMAP, MON1A, PSCA, GPT2, RAD50, SNX12, NDUFB9, ZNF155, CDK9, TMEM9B, CCDC121, TAF5L, DYNC1I2, HNRNPR,
AKAP7, EXO5, KCTD5, AIRIM, SELENOP, SLC16A6, REXO1, SVIL, EXOSC1, RPS17, SRSF7, ZFP36, TXN, AURKA, HSD11B1L, MAX, VPS52, UBE2D3, TRABD, SLC13A5, TSACC, GNB1L, GTPBP3, ARID5B, DOLK,
API5, TACC3, C17orf58, THTPA, NPTXR, ARK2N, RPS2, NCBP3, GRN, DENND5A, OPA1, DDOST, TUFT1, SASS6, DDX42, ARID1B, AREL1, EIF3L, SLC25A6, SMAD2, PACRG, HDLBP, DHRS3, ZDHHC7, BICRAL,
INO80E, ZNF444, NVL, CDK8, PRMT3, OSCAR, DGAT1, KCTD7, ADSS2, RSRC1, ICMT, RPS25, KMT2D, ZNF284, ZSWIM8, RPL14, BUB1B, TUBB3, AFG3L2, CZIB, NOS3, KRT8, FGFR1, CHCHD3, PLEKHA8,
ITFG2, TMSB10, RPS9, GSTZ1, NRP1, AGPS, TRAM1, RTF2, CNNM4, MATR3, COX16, CASP7, MTMR9, B3GALT6, ZNF774, PRIMPOL, FBXO42, BRWD1, SMURF2, PLEKHH1, SLC12A6, PACC1, CPSF6, UQCC6, APOA1,
MRPS22, PTMS, ROMO1, PGM2L1, CSNK1G3, ZNF547, RIOK1, BECN1, FBXO31, RBBP6, KDM4B, VAMP7, SLC38A7, ZFAND4, MAPDA, TRIM25, NTN1, ZUP1, DDX19B, RRP1B, CEP57, LCOR, GCFC2, PNPT1, RPL6,
SUPT4H1, ZNF227, VSNL1, C4orf36, ERVK3-1, HEXD, PHF10, CACYBP, PIK3R3, TSSC4, ZBED6, ZNF512B, MRNIP, HES4, GLDC, H2AC7, YBX1, FTSJ1, VPS50, REEP4, CDC16, ZBTB22, AGAP1, USP31, INTS8,
ZNF419, MRPS18B, RAB5B, UBC, OAZ1, RPS14, CCDC43, SYNJ2BP-COX16, PPP6C, FASN, ANKRD54, NDUFA10, POLR2M, ZNF621, ZNF614, KLHL36, SPAST, NOM1, SACK1D, DPM3, ZNF569, PROKR1, C12orf43, DUS3L, SPINDOC,
RACK1, INHA, SHLD1, RPL4, ACP2, WDFY1, GLUL, YWHAH, DNAJA3, PDCD2, RANGAP1, ADAMTSL4, USP46, GNAI1, TGFA, PTPN1, TLN1, KIF21A, STK10, RAB6B, HEXA, HSPA13, CANX, SNX27, AMD1,
MAP1LC3B, ACLY, ADAP2, PRELID3A, KEAP1, LZIC, INVS, RFXANK, NGLY1, CTIF, NOXA1, IFI30, HMGB2, USP36, TELO2, ZC4H2, LCORL, TRAPPC4, CAND1, ZNF689, NIN, MADCAM1, FAM193A, PRMT1, NEDD8-MDP1,
METTL2A, ATXN10, ASB13, ADAT1, MVD, DEK, NUP214, ZNF226, ING4, ZNF688, TPR, DHX30, KDM1A, CRYL1, SNAI2, SEC14L1, ZNF700, SH3BGRL2, DNM1L, H2AZ1, MAN2C1, SP2, APBB2, FASTKD2, RAB11FIP1,
PGD, ACTR1A, TCERG1, MICU2, DYNC2LI1, MPHOSPH6, ZNF684, RPS7, NPLOC4, THUMPD1, GPX3, ACBD6, ZFYVE19, CETN3, WARS1, EFCAB7, AP2S1, TMEM248, ACAD9, B4GALNT1, NBPF3, RDH14, ZNF420, NDUFAF8, ITPRIPL1,
PASK, HAPSTR1, ARMH3, LRRC45, RAB1B, PROS1, MPHOSPH10, HMGXB3, C19orf53, RBM20, CARMIL2, ISCA1, PLAG1, DNM1, PDCD10, CHCHD4, STARD10, TNRC6B, AKAP13, TMEM79, GAPVD1, UFD1, SLC5A6, HMG20A, MRPL19,
PEDS1, SNX18, SRP68, RBL2, VWA8, DEPDC5, SPG11, PDK1, LARP1B, NME6, CLTA, FCSK, TMEM106B, DNAJC10, NUTF2, HS6ST1, TIMCC, ZNF837, PLCL1, NRBP2, ARID4B, TMEM50B, WWP2, RPS8, MLF2,
TMEM117, USPL1, HNRNPU, ATG4A, GHITM, HAUS6, KCNB2, CLPTM1L, LATS1, RPS13, TMEM102, PLCG1, WRAP53, APBA3, UFSP2, ENY2, CAB39, UBL7, VASP, GCLC, GADD45A, MCPH1, HMGXB4, NOC2L, SMO,
TATDN3, FKBP2, PDHX, BUD23, EPHX1, UBTD1, MED24, CHD2, C5orf24, MINDY2, SF3A3, ZFP91, PHYKPL, NARF, ABTB1, TESC, DPY19L4, RBP4, VKORC1, SOX9, WDR27, SLC6A11, CSKMT, TRAPPC13, SDC4,
IK, RPN2, DPY30, GPLD1, ADAMTS9, VGLL4, DERPC, TUBA1B, RPL28, NUP205, FRMD6, ETFDH, ZNF518A, YWHAG, CCNT2, POLG, POLR1H, RASD1, RAD9A, C15orf40, WDR82, PHB1, RPP30, POLD3, LBHD1,
MRPL48, ZFC3H1, TRAPPC3, SAR1A, FHDC1, KIF1B, ZBTB35, ZNF7, SLC39A9, RPLP2, COG4, KAZALD1, NFKBIA, KIAA1143, TRMT6, NOB1, CLEC16A, FOXQ1, TTPA, NUF2, RALBP1, KDELR2, ZNF274, RASA2, PRXL2B,
NHERF2, SHARPIN, ATL3, LAMA5, ZNF76, ETFA, LIPT2, KLHL7, TRIM47, CDCA8, GSAP, MCUB, USP20, ZNF776, CHKB-CPT1B, FOXA3, TMEM132B, SAFB2, MRPL21, APPL2, SLC33A1, AP1G1, POLE2, DYNLT2B, TMEM214,
RELN, CAPN2, PRMT6, ZSCAN5A, WNT10A, VPS26B, RCE1, DUSP1, CDC6, FBXL18, VAC14, C2orf72, SFPQ, MUL1, LRRC47, PARL, TTLL12, ATG13, RPS11, ZNRD2, MOSMO, PSKH1, SPG7, TBX3, OSBPL1A,
ING1, EPB41L5, SZRD1, CLDN12, ZNF112, PTRHD1, IMPACT, TFB2M, MTERF3, RCHY1, TCP1, PUM2, TSNAX-DISC1, TICAM1, CMTM7, ZBTB7A, ACVR2A, HSPB9, AADAT, RNF19A, ITPRIPL2, TNPO3, SSTR2, VPS45, NCDN,
VEZT, ZNF622, COMMD9, SMIM13, EIF6, FHIT, RBM12, C2orf42, ZBTB37, EFCAB14, RNF207, FAAP20, MERTK, ZFPL1, BAIAP2, PLEKHM3, MEIS2, SLC39A13, FRS2, ZNF609, TMED10, KRABD3, WDR25, ELK4, UNC50,
SNRNP200, CRBN, FZD4, BCAM, RPS27, USP30, FAM47E, IGF2R, IRF2BP1, MBNL1, FDFT1, OSBPL8, NUDT13, MYBL1, LAMP1, URGCP, MTR, RARS1, ACAD11, ZFP90, ECE2, SUCLG1, PEX26, ZDHHC6, BMAL2,
RPL18, GTF2A1, MAPK8, CCDC7, CHCHD7, PSMD11, CGGBP1, RPIA, ANKRD13C-DT, DHDDS, GNPAT, ZBTB46, MAML3, PRORP, ZNF428, PYURF, MFSD11, GNAQ, GTPBP4, ZNF189, ZC3H15, TSSK3, THOC1, TAB1, FFAR4,
RERE, HSP90B1, LPXN, RAB29, DUSP14, E2F4, LPIN2, OPN3, MTX2, ZNF500, KCTD18, AHCYL2, ZNF398, NFKBIZ, PSTK, ANKRD17, PSMD8, PPIF, ZNF546, SGK3, IKZF5, HMBOX1, MYC, NIPSNAP1, TFPT,
ATRAID, NAALADL2, NIF3L1, SARAF, USP47, PLEKHA1, LIN37, SLC3A2, ADO, KLHL24, GPAT3, ZNF354B, HACE1, ETV4, ADGRG6, BANP, TRMU, DAP, SPATA20, LRRC4C, TAF15, KLF6, H6PD, CLDN1, NACA,
CCNL2, ZNF628, PIERCE2, ZMIZ1, VPS35L, PCYT2, TRAF4, HIRIP3, NUMB, ZKSCAN2, GAGE13, DIS3L2, ZNF451, PRH1, CYBRD1, EI24, SLC25A19, KATNB1, ZDHHC3, AHCTF1, LLPH, UBE2D1, FKBP9, CHTF8, CHCHD5,
GNB1, NUP50, SLC12A2, PBRM1, HNRNPA1, H2BC4, S100A1, SH3RF1, SIRT1, WDR46, CENPO, SAP18, FGF9, RUVBL1, LTA4H, CCDC163, C1RL, RAD51, MAN2B2, PRMT7, RNASEH2A, PEX14, C19orf48P, COX11, MRPL46,
CSF3R, TP53, VTI1A, KIF15, PAQR3, MRPL24, NUCLEOLIN, SCARB2, SNAI1, CFL1, CNN2, MPHOSPH9, TMEM141, ZNF211, ARL6, MTM1, UBR2, VPS51, GSS, GRPEL2, INTS9, TRA2A, PHF13, ETNK1, HCFC1R1,
HNRNPH1, FBXO8, METTL21A, SRRM1, PANK1, RAD51AP1, SLC16A1, FSCN1, SMPDL3A, PLPBP, NXPH3, WDR55, RBM34, PRKCI, TMEM150A, ZBTB45, CDKN1A, SLC25A3, TMEM245, INTS6, VAPA, MRPL3, YAE1, CASC3, CLTC,
BCL7C, PHACTR4, UPF2, H2AZ2, CYB561D1, MRM1, LRRC61, KIF20A, TTI2, TDP1, SCRT2, LIMS1, RNF121, PRR14, ADSL, CTBP2, EIF3D, SLTM, MGME1, C6orf89, GNL3, SLC35F6, RNF7, ATE1, CCDC107,
PTCD1, SLC4A1AP, MAIP1, DPH2, PARG, FASTKD3, THADA, KCTD1, FLOT1, KANK4, ZNF79, ACBD5, ZNF268, BORCS7, ABCD4, FIZ1, TYMS, CLN5, TSLIG3B, P4HB, HIF1A, CYP51A1, STK36, TPI1, DRAXIN,
TERF2IP, UAP1, MEF2B, ATAD3A, ERI3, GPS1, KAT8, CCDC124, UQCC1, TMEM161A, ENDOV, ZNF511-PRAP1, MROH8, FBF1, UGP2, NFATC2IP, STX18, D2HGDH, SEMA3G, SRCAP, EPC2, ATG4C, CMTR2, HSCB, CD2BP2,
B4GALT7, RNASEH2C, CDCA7, POGK, TRMT10A, NDUFV1, SNX5, SERBP1, EGR4, TXNDC9, GPER1, ACADSB, FERRY3, NPC1L1, ATP6V0B, CENPB, CHEK1, MKRN3, CLINT1, PSMC3, GTPBP8, NUP153, ZNF669, AKAP19, HSPA5,
NEU1, NAP1L4, NDUFA13, SFT2D3, ZC3HC1, XXYLT1, MARS1, PMEL, BBS2, SLC25A13, MRPS12, LARS1, KYAT1, RELL2, PPP1R12B, GOLGB1, SLC22A5, HERPUD2, ODAD3, GUCD1, RBM42, MARF1, IFT20, LCMT1, TIMM23,
TRIM41, ORC5, ID3, BAMBI, POLR3K, TMEM147, EDC3, GGH, MAD2L2, LSG1, ZCCHC24, TSN, ZNF550, MIEF1, WIZ, ISY1, ZNF580, RAD51B, PLEKHA6, TPM3, ZNF302, TUBA1A, HEMK1, MCAT, FPGS,
R3HDM1, ANKRD24, ZNF835, GNPDA1, C6orf52, NCOA7, DDX51, E2F5, ZNF530, MOB4, CHKB, ARHGAP32, MAP3K10, MAU2, C18orf21, CREBL2, CEP44, DDIT3, FGD6, PCID2, ZNF691, POLDIP3, CPEB3, TSNAX, TRAK2,
RTN1, TXLNA, TBC1D2B, GID4, NUDT19, ZNF230, ATP6V0C, BUD31, TCEANC2, GGCX, ANKRD11, PTPRZ1, AMT, TMEM43, NDUFA3, LMNA, SMIM12, SUPT20H, HHAT, PATJ, SEPTIN10, ZNF654, MSANTD2, USP48, MRPL42,
TET1, SEMA5B, ATP13A4, CCDC77, INTS11, FAM120AOS, ELOB, BAHCC1, HSD11B2, TGS1, GAS1, ZFAND5, DFFA, C9orf43, NUP37, ASCL1, MTRFR, PARP8, OST4, TXNL4A, KRABD5, ATPAF2, TNFAIP1, GLRX3, NAPB,
MED6, PYGL, ZFP30, SCAF1, RNF139, MRTO4, ZNF766, RBBP5, MYLIP, C16orf95, VRK1, RPF1, STKLD1, BFAR, TUT7, TSPAN10, ZNF195, ATG16L1, SNTB2, ENKD1, RFNG, PDF, TIMM29, PDIA6, MRPS5,
PTMA, COA3, DEPP1, MEX3A, GSTK1, AKAP1, SDCBP, CCDC88C, DHRS12, INKA2, PRAF2, UBQLN1, ERC1, ARRDC3, MKKS, PCK2, MAP3K12, FBXO11, EDN1, ALKBH1, MEIS1, PON2, CLP1, NUP93, AUNIP,
MYO18A, SNX1, ZNF875, GARS1, ZNF770, VASN, APMAP, AAR2, GXYLT1, XPO4, NUP160, PEMT, RGL1, TMEM33, SYNJ2BP, C4orf46, SELENOH, TK1, WASL, DPH7, PITHD1, EXT1, SBNO2, TRIAP1, BTG1,
ZNF786, VPS25, RPLP0, MAD2L1BP, IPPK, PMS1, BABAM1, CPE, GALNT10, TOR1AIP1, ELP6, ZNF148, UPF3A, CRYM, GDF15, NFATC2, B3GALNT2, RFT1, TRIM4, NT5C3A, UQCR10, LAMTOR1, MRPL13, CPSF2, CCNY,
GPR137, PAOX, PLEKHF2, ZNF564, LUC7L, RPL27, NAXD, MNS1, RPRD1B, BRME1, YEATS4, SLC13A3, DHX32, SERINC1, MNAT1, CSRNP2, TMEM216, KLLN, PIM1, SLC35A3, SGPL1, DIMT1, STK38, NDUFS3, TAF1C,
MARK4, GLOD4, EIF2S2, BICD1, RPS12, WRNIP1, COPE, PLOD2, SCRIB, BTBD10, GPR176, FBXO9, SPX, ZNF140, TMEM258, DELE1, KMT2B, SYMPK, SNRPB2, DTNB, MIOS, PPP1R11, TBX6, SOX6, MPV17,
GTF3C5, PSMC2, TPT1, DNAJC17, SLC26A6, LYPLA2, PHLDA3, SAMM50, CYB5R4, TRIP13, RELT, NKIRAS1, FBN1, TSLIG2, CAPG, NSUN2, REXO5, PYGB, PPP2R2D, ADCY6, PUS10, NEMP2, MAP2, TERF1, HLA-A,
ZNF114, QDPR, ZFHX2, PTPN12, GLUD1, AAMP, COX7C, NFKBIB, ACTN4, PRKD3, GRWD1, HSPBP1, SF3B5, SLK, RBM45, CITED4, PTP4A1, INTS1, WBP2, HFM1, LMTK3, CLK3, PATL2, TRUB2, MRPL20,
MACROD1, DDB1, STAU1, SERPINI1, CLDN23, LSM10, ABI1, ZNF350, CHST6, POLR1B, GGPS1, RAD18, METTL18, NIBAN3, FBXO22, SUPT5H, EIF5B, PDSS1, CENPP, NOP53, OGFOD3, TIGD6, RPS16, OARD1, PSME3,
PSMC4, ZNFX1, POGLUT2, TRPC4AP, ALDH7A1, DOCK4, MAT2A, EIF2B1, PPWD1, N4BP2L2, CBFB, ARFRP1, CCT7, CUL5, DUS1L, SHB, HSPH1, CLDN16, ZNF775, CDC40, MAPKAPK5, MEA1, ATP5MF, CHML, LONP2,
CDKN3, NHLRC3, GADD45B, WDR90, TRIP10, PHF5A, LIME1, SLC4A2, RRM2, PPRC1, HSP90AA1, XRRA1, BICC1, NANP, MVK, THAP11, RPL27A, METTL13, C3orf38, ELOA, WDTC1, DPH3, CDC26, TUBGCP6, ZFYVE28,
RPS27A, SIKE1, H2BC11, EIF1, ZNF780A, ZNF747, ARID5A, SLC38A9, H1-2, JAG1, SNX10, PGGT1B, CBX4, IPO8, POC1B, RUNX2, BMS1, HEXIM2, IER5L, WASF1, ATXN2, MKRN2, DDX1, KRR1, ZNF337,
AFF4, GCLM, ZNF511, KMT2E, ARID1A, STXBP4, GTPBP2, DNAAF4, MRPS11, SUPT3H, CBX3, HES6, ZNF764, CARS2, BORCS8, OTUD1, GCH1, EEF1AKMT2, ZNF552, NHERF1, MITF, RRP15, GPR137B, RPGRIP1L, ELOC,
CHERP, GNPTG, GPN1, B4GALT4, RPL11, CDV3, TIMM9, TMEM169, ETFB, LDHA, UBB, TRA2B, NUDT5, RPS5, NICN1, WASHC2C, DYNLT2, HADHB, TOGARAM1, EP400P1, PCED1A, RWDD3, PTPN11, ZNF23, RPL26,
FAM234B, ZC3H11A, ZNF181, USP34, PUF60, DDX25, PPP1R14B, LYRM2, MRPL54, SIRT6, DPYSL2, TRDMT1, ZNF397, CCNL1, L2HGDH, C1orf52, MAP4K4, SRD5A1, MCEE, TRERF1, PARP2, RAB1A, NKAIN1, FHAD1, ZNF485,
EXO1, CCDC28A, AGO3, RAP1B, SHLD2, GPI, MARCHF5, COPS7B, CUL7, ARV1, DLG4, DNTTIP2, ANO6, RTTN, SHLD3, PJVK, SLC30A5, TRAF6, SMKR1, GPR108, TVP23B, ARPC4, ABCC5, UNC119B, KLHL11,
MED29, DENND1A, RAE1, TAS1R1, SNRPB, CENPX, WBP4, IBTK, EPS15, SERPINA11, TLCD5, SPTY2D1, NR4A2, STX10, MRPL44, SLC5A3, HDAC4, CAPN10, ARFGAP1, PPP1R15B, PAFAH2, STAG1, RPL12, ZNF749, SHCBP1,
ALKBH3, ISG20L2, COG2, ARIH2, CDIN1, MAZ, H3-3A, MITD1, XPOT, NUDT16, DIABLO, PTEN, BRD3, RIC8B, HSPA8, IPO4, LYSMD1, ZNF174, CNPY2, PSMA4, ARMC8, TRAPPC2B, SLC31A2, ALDH3A2, CDCA3,
EML6, TPX2, CWC27, NOP56, LRRC59, CCDC66, NINJ1, ATP13A2, EIF3H, P4HA1, SREBF2, ZNF200, EHD1, CEP95, HLCS, SYT3, FAM43B, RAB30, SFT2D1, ECD, ALG5, CEP20, FECH, CAAP1, ARL4D,
ZNF239, ZNF445, UBE2V2, LYSMD2, ITGB1, KPNA3, DYNC1H1, RPL26L1, GNAI2, MOB3A, IZUMO1, CHCHD6, ZFR, TFRC, IDE, IFRD1, CALR, PEX1, RPS19BP1, TMEM138, EXOSC6, ATP1B1, COMMD10, CSNK2B, DCP1A,
FITM2, CYB561A3, MRPS6, FAM228B, COQ9, MRPL38, BBS9, SMIM19, KITLG, GALM, RPL34, CCND1, DAAM1, MED22, NRARP, COPS8, SLC20A2, BAG3, BOLA3, FANCC, CARS1, MKLN1, TRIM52, TTBK1, ZC3H10,
H4C1, SMPD3, SLC4A4, MNMIP1, TIMM22, CDC45, QPRT, PRDX1, EBF4, ANTKMT, SLC25A30, RIOK2, EMC1, ZNF212, APLF, HDGF, UBE2D4, TNFSF9, ZWILCH, ZFP64, PCBP1, SF3B2, ZC3H7A, CEP76, AKAP10,
NCOA3, EIF4E2, ZNF317, CEBPA, ANKRD63, HMGA1, ACSS3, EIF1B, FKBP7, ZNF263, POLR2C, NOL9, TAS2R14, PCIF1, PMPCB, ALG6, ZNF593, NUDT4B, FAM227B, MDM2, SPTAN1, OGDH, ZFP14, GLMN, TRIM16L,
SNRPE, FTCDNL1, TIMM13, RPL29, COQ5, TEX264, ADIPOR1, EPHA2, ARL2BP, CBR4, DDX5, PTDSS2, TCEA2, CCNE2, SNRK, SIRPA, PIAS2, NDUFS6, LDLR, ZNF343, RNF130, SRPRB, DYNLL2, RPL15, HOMER1,
RNPS1, SF3A1, TNPO2, CTNNBIP1, PYROXD2, TRAPPC2, NBPF1, ERI2, BLTP3B, ZC3H6, RBM41, UQCC2, UNK, PDIA3, ABCF2, PHIP, CNBP, UBXN4, ZNF790, ADAT3, SEC22B, RAB22A, CFDP1, PLEKHO2, VPS9D1,
CSTF2T, NDE1, ZRANB3, ADGRA3, NUDT1, PPM1B, ZNF384, NUP188, ANKEF1, DYM, IFT74, HAP1, ODR4, FOXN3, DYNLL1, LTN1, KCNC3, CDK5, TXNL4B, PTPRG, CLU, RPL5, TUBB2A, RWDD1, TMED9,
ALG10B, NPIPB2, ZNF529, EGLN2, TMEM101, EEF1A1, IL5, PGP, HAS3, DARS2, ATP5PO, RRN3, HEXIM1, ZNF345, SDHC, CDK5RAP2, ARHGAP10, FNIP2, CCDC59, CSTF1, DSCC1, ZNF543, YWHAQ, UTP4, NET1,
MTTP, CCDC157, SLC25A33, FBXO45, TOP3A, RFC4, RPS29, STRADA, MYH10, VEGFA, IFT70B, SLC37A3, SLC35H1, JSRP1, CEP162, LSR, SRSF1, EIF2B5, FIBP, WNK1, IPO13, LIN7B, FIS1, MPI, CMBL,
BRD9, PPIL2, RPL3, DNAJC18, SLC25A12, SPCS2
